Organism: Homo sapiens
Source: Enrichr library DisGeNET
Set type: genes associated with a disease
Resource: https://www.disgenet.org

Genes (23):
AKT1, AURKA, BAP1, CDKN1B, CSF3, CTCFL, EDN1, EGFR, ESR1, GRPR, HMGA1, HOXB9, HPRT1, INHBA, KCNH2, KRAS, KRT20, KRT7, LIF, MKS1, PROM1, SMAD3, XIAP

Set: Uterine Neoplasms
